Regulator: FHL2 (four and a half LIM domains 2)
Organism: Homo sapiens
Source: RegNetwork

Targets (44):
ADAM17, AK1, AR, ATXN1, BRCA1, CAPN1, CARD8, CCND1, CDKN1A, CDKN1B, CKM, CREBBP, CTNNB1, EP300, ESR1, FHL1, FHL2, FHL3, FHL5, FOXO1, HAND1, IGFBP5, ITGA3, ITGA7, ITGB1,
ITGB2, ITGB5, ITGB6, MCM7, NFKB1, PFKM, PSEN2, RELA, REV1, SFPQ, SLC34A1, SRF, TNFRSF11A, TRAF6, TTN, WT1, ZBTB16, ZFYVE9, ZNF638
